microRNA set: C19orf54
Species: Homo sapiens
Database: miEAA, miRTarBase mature

microRNAs (5):
- hsa-miR-125b-5p
- hsa-miR-16-5p
- hsa-miR-296-3p
- hsa-miR-615-3p
- hsa-miR-769-3p
